Organism: Danio rerio
Source: Gene Ontology annotations
Aspect: biological process
Evidence codes: IEA electronic annotation

Genes annotated directly (1):
- cdh5 (cadherin 5): involved in, IEA

Further genes annotated to more specific terms (187):
nipblb, atoh8, ube2ib, tbx1, si:dkey-30c15.12, cep290, pkd2, stx16, pdlim7, mkks, phactr4b, gsk3ba, msx1b, smad5, tbx5a, vaspb, fn1a, grk5l, fgf3, smo, skia, invs, si:busm1-71b9.3, hs6st2, fgf1a,
meis1b, dand5, snx10a, ift56, ccdc40, rasa3, sars1, chrd, acvr1l, foxn4, pax8, ponzr1, plekhh1, cep162, sema3ab, zmp:0000000625, cemip2, dlx5a, wnt4, klhl3, rp2, spaw, ptprbl, cul4a, marcksl1a,
pard3ab, sox3, cald1b, slc12a3, phactr4a, nkd1, msna, marcksl1b, wtip, apc, smyd4, vdra, alcama, dnaaf11, camk2g1, ttc8, mid1ip1b, tcf21, pals1a, tbx2b, gpr22a, cdh31, prkci, nkx2-5, cdh15,
rbm24a, prickle1b, rbm24b, foxj1a, gla, crbn, hace1, apex1, gdnfa, ppp2r2aa, ppp2r3a, gata3, cenpf, nrarpb, sema6ca, foxh1, nucleolin, tbxta, shrprbck1r, rangrf, vangl2, pkp2, igfbp7, hnf1ba, vdrb,
zfpm1, ccdc88c, adap2, hoxb1b, fsta, cdh1, atp2a2a, pcsk9, nfe2, nrarpa, wt1b, nphp3, spns2, scrib, pcdh19, cxxc5a, gdf3, sap30l, pak1, ndrg4, cc2d1a, grhl3, hand2, msx3, chd7,
rad21a, inpp5b, fgf8a, cep104, kif26ba, sytl2b, arhgef19, msx2b, ep300b, ppp2r2ab, cdh13, nipbla, neo1a, dlx6a, ube2ia, wnt11f2, ezh2, dzip1, ccdc85b, bbs4, dlx4b, bbs5, tdgf1, stm, dnaaf1,
bbs9, efhc2, cdh30, shha, dlx3b, myo1d, vegfaa, mical2b, irx3b, mef2cb, nin, foxk2b, lhx1a, setdb2, foxj1b, foxk2a, htt, camk2a, bmpr2a, sox9a, tfap2a, llgl1, scn12aa, sytl2a, atp6v0d1,
tafazzin, cdh2, s1pr2, nek8, cacnb2a, tbx20, sh3kbp1, popdc2, popdc1, sharpin, cdh28, krit1

GO term: epithelial tube morphogenesis
The process in which the anatomical structures of a tube are generated and organized from an epithelium. Epithelial tubes transport gases, liquids and cells from one site to another and form the basic structure of many organs and tissues, with tube shape and organization varying from the single-celled excretory organ in Caenorhabditis elegans to the branching trees of the mammalian kidney and insect tracheal system.
Identifier: GO:0060562
Parent terms: is a morphogenesis of an epithelium; is a tube morphogenesis
Child terms with annotated genes: embryonic heart tube morphogenesis (95); branching morphogenesis of an epithelial tube (13); endothelial tube morphogenesis (13); renal tubule morphogenesis (13); otic vesicle morphogenesis (23); epithelial tube formation (54); nephric duct morphogenesis (6)
